# regulation of modification of synaptic structure

Organism: Rattus norvegicus
Source: Gene Ontology annotations
Aspect: biological process
Evidence codes: IEA electronic annotation; IGI genetic interaction; ISO sequence orthology

Any process that modulates the frequency, rate or extent of modification of synaptic structure.

Genes annotated directly (3):
- Cln3 (CLN3 lysosomal/endosomal transmembrane protein, battenin): involved in, ISO
- Abl1 (ABL proto-oncogene 1, non-receptor tyrosine kinase): involved in, IGI with ComplexPortal:CPX-1134 (occurs in hippocampal neuron; causally upstream of regulation of long-term synaptic potentiation; occurs in dendritic spine) PMID:24658113; IEA; ISO
- Epha4 (Eph receptor A4): involved in, IGI with ComplexPortal:CPX-1134 (occurs in hippocampal neuron; causally upstream of regulation of long-term synaptic potentiation; occurs in dendritic spine) PMID:24658113; IEA; ISO

Further genes annotated to more specific terms (35):
- Agap1 (ArfGAP with GTPase domain, ankyrin repeat and PH domain 1)
- Amot (angiomotin)
- Ank3 (ankyrin 3)
- Baiap2 (BAR/IMD domain containing adaptor protein 2)
- Camkv (CaM kinase-like vesicle-associated)
- Cap2 (cyclase associated actin cytoskeleton regulatory protein 2)
- Cd44 (CD44 molecule)
- Cdc42 (cell division cycle 42)
- Chmp2b (charged multivesicular body protein 2B)
- Cttnbp2 (cortactin binding protein 2)
- Cyfip1 (cytoplasmic FMR1 interacting protein 1)
- Dip2a (Dip2 acetate--CoA ligase A)
- Egln1 (egl-9 family hypoxia-inducible factor 1)
- Gsk3b (glycogen synthase kinase 3 beta)
- Itsn1 (intersectin 1)
- Kalrn (kalirin, RhoGEF kinase)
- Kif5b (kinesin family member 5B)
- Limk1 (LIM domain kinase 1)
- Marcks (myristoylated alanine rich protein kinase C substrate)
- Mrtfa (myocardin related transcription factor A)
- Mrtfb (myocardin related transcription factor B)
- Myh10 (myosin heavy chain 10)
- Myo5b (myosin Vb)
- Nf1 (neurofibromin 1)
- Pdxp (pyridoxal phosphatase)
- Phactr1 (phosphatase and actin regulator 1)
- Prmt8 (protein arginine methyltransferase 8)
- Ptk2 (protein tyrosine kinase 2)
- Rapgef2 (Rap guanine nucleotide exchange factor 2)
- Rhoa (ras homolog family member A)
- Rhob (ras homolog family member B)
- Strn (striatin)
- Strn4 (striatin 4)
- Tiam1 (TIAM Rac1 associated GEF 1)
- Zdhhc17 (zDHHC palmitoyltransferase 17)

Identifier: GO:1905244
Synonyms: regulation of synapse remodelling
Parent terms: is a regulation of synapse organization
Regulates: regulates modification of synaptic structure
Child terms with annotated genes: regulation of modification of synapse structure, modulating synaptic transmission (2); regulation of modification of postsynaptic structure (33)
